Gene set: Apoptosis Modulation by HSP70(Mus musculus)
Species: Mus musculus (genes given as human orthologs)
Database: Harmonizome dataset WikiPathways Pathways
Link: http://www.wikipathways.org/instance/WP166_r72008
Set type: pathway

Genes (16):
MAP3K1 CASP2 FADD BID CASP3 AIFM1 RIPK1 FAS MAPK10 CASP9 CASP6 NFKB1 TNFRSF1A CASP7 APAF1 CASP8
